Organism: Mus musculus
Source: miEAA, miRWalk GO mature

microRNAs (6):
mmu-miR-200a-3p, mmu-miR-340-5p, mmu-let-7b-5p, mmu-miR-324-3p, mmu-miR-26a-5p, mmu-miR-9-5p

microRNA set: GO0090279 regulation of calcium ion import
